Organism: Danio rerio
Source: Alliance of Genome Resources curated wild-type expression
Aspect: zebrafish anatomy
Further genes annotated only to more specific terms: 315

Genes expressed here (93):
- ackr5 (atypical chemokine receptor 5): (Hatching:Long-pec, RNA in situ) PMID:15802528
- aldh1l1 (aldehyde dehydrogenase 1 family, member L1): (Pharyngula:Prim-5, RNA in situ) PMID:24163130
- aplnra (apelin receptor a): (Pharyngula:Prim-5, RNA in situ) PMID:17085078; (Pharyngula:Prim-15, RNA in situ) PMID:25617435
- aqp1a.1 (aquaporin 1 (Colton blood group) a, tandem duplicate 1): (Pharyngula:Prim-5, RNA in situ) PMID:20739606
- arap3 (ArfGAP with RhoGAP domain, ankyrin repeat and PH domain 3): (Hatching:Long-pec, RNA in situ) PMID:24163130
- arnt2 (aryl hydrocarbon receptor nuclear translocator 2): (Pharyngula:Prim-25, RNA in situ) PMID:12151636; (Hatching:Long-pec, RNA in situ) PMID:12151636
- cd34 (CD34 molecule): (Pharyngula:Prim-5, RNA in situ) PMID:16999953
- cdh5 (cadherin 5): (Pharyngula:Prim-25, RNA in situ) PMID:25722433; (Pharyngula:Prim-5, RNA in situ) PMID:18094332; 3 more
- cds2 (CDP-diacylglycerol synthase (phosphatidate cytidylyltransferase) 2): (Pharyngula:Prim-5, RNA in situ) PMID:22649102
- col12a1a (collagen, type XII, alpha 1a): (Pharyngula:Prim-15, RNA in situ) PMID:24767999; (Pharyngula:Prim-5, RNA in situ) PMID:24767999
- cpm (carboxypeptidase M): (Segmentation:20-25 somites, RNA in situ) PMID:24163130
- cpn1 (carboxypeptidase N subunit 1): (Pharyngula:Prim-5, RNA in situ) PMID:28500283; (Pharyngula:Prim-15, RNA in situ) PMID:28500283
- cspg4 (chondroitin sulfate proteoglycan 4): (Larval:Protruding-mouth, RNA in situ) PMID:24306108
- cxcl12b (C-X-C motif chemokine ligand 12b): (Hatching:Long-pec, RNA in situ) PMID:25119043
- cyp1a (cytochrome P450, family 1, subfamily A): (Pharyngula:Prim-25, RNA in situ) PMID:12151636; (Hatching:Long-pec, immunohistochemistry) PMID:12151636; 1 more
- dab2 (DAB adaptor protein 2): (Pharyngula:Prim-5, RNA in situ) PMID:15520368; (Pharyngula:Prim-5, RNA in situ) PMID:17722983
- desma (desmin a): (Larval:Protruding-mouth, RNA in situ) PMID:24306108
- desmb (desmin b): (Larval:Protruding-mouth, RNA in situ) PMID:24306108
- dll4 (delta like canonical Notch ligand 4): (Pharyngula:Prim-5, RNA in situ) PMID:28254818; (Pharyngula:Prim-5, RNA in situ) PMID:23086751; 1 more
- dusp5 (dual specificity phosphatase 5): (Pharyngula:Prim-5, RNA in situ) PMID:15802528
- ednraa (endothelin receptor type Aa): (Pharyngula:Prim-15, RNA in situ) PMID:30811380; (Pharyngula:Prim-5, RNA in situ) PMID:17166927; 1 more
- efnb2a (ephrin B2a): (Pharyngula:Prim-5, RNA in situ) PMID:20185799; (Pharyngula:Prim-15, RNA in situ) PMID:23539215; 4 more
- elmo1 (engulfment and cell motility 1 (ced-12 homolog, C. elegans)): (Pharyngula:Prim-5, RNA in situ) PMID:24163130
- emilin1a (elastin microfibril interfacer 1a): (Pharyngula:Prim-5, RNA in situ) PMID:18095348
- emilin2a (elastin microfibril interfacer 2a): (Hatching:Long-pec, RNA in situ) PMID:18095348; (Pharyngula:Prim-5, RNA in situ) PMID:18095348
- ephb4a (eph receptor B4a): (Pharyngula:Prim-5, RNA in situ) PMID:20185799; (Pharyngula:Prim-5, RNA in situ) PMID:25157918
- erg (ETS transcription factor ERG): (Pharyngula:High-pec, RNA in situ) PMID:19027849; (Segmentation:20-25 somites, RNA in situ) PMID:19027849
- ets1 (ETS proto-oncogene 1, transcription factor): (Pharyngula:Prim-5, RNA in situ) PMID:17125762
- etsrp (ETS1-related protein): (Pharyngula:Prim-5, RNA in situ) PMID:17125762; (Pharyngula:Prim-25, RNA in situ) PMID:25722433
- fabp4a (fatty acid binding protein 4a): (Larval:Protruding-mouth, RNA in situ) PMID:19366995
- fgd5a (FYVE, RhoGEF and PH domain containing 5a): (Pharyngula:Prim-15, RNA in situ) PMID:25584797
- fli1 (Fli-1 proto-oncogene, ETS transcription factor): (Segmentation:26+ somites, RNA in situ) PMID:11585794; (Pharyngula:Prim-5, RNA in situ) PMID:17125762; 3 more
- fli1rs (Fli-1 proto-oncogene, ETS transcription factor-related sequence): (Pharyngula:Prim-5, RNA in situ) PMID:17125762
- flt1 (fms related receptor tyrosine kinase 1): (Segmentation:20-25 somites, RNA in situ) PMID:21802375; (Pharyngula:Prim-15, RNA in situ) PMID:22207734; 3 more
- flt4 (fms related receptor tyrosine kinase 4): (Pharyngula:Prim-5, RNA in situ) PMID:17125762; (Pharyngula:Prim-5, RNA in situ) PMID:17722983; 8 more
- foxc1a (forkhead box C1a): (Pharyngula:Prim-15, RNA in situ) PMID:25119043
- gata1a (GATA binding protein 1a): (Pharyngula:Prim-5, RNA in situ) PMID:17125762; (Larval:Day 4, RNA in situ) PMID:17559829
- gata2a (GATA binding protein 2a): (Pharyngula:Prim-5, RNA in situ) PMID:17125762
- gja4 (gap junction protein alpha 4): (Pharyngula:Prim-5, RNA in situ) PMID:24163130
- gtpbp1l (GTP binding protein 1, like): (Hatching:Long-pec, RNA in situ) PMID:36551964; (Pharyngula:Prim-15, RNA in situ) PMID:36551964; 1 more
- hbbe1.1 (hemoglobin beta embryonic-1.1): (Larval:Day 4, RNA in situ) PMID:17559829
- hey2 (hes related family bHLH transcription factor with YRPW motif 2): (Pharyngula:Prim-15, RNA in situ) PMID:25617435
- hspg2 (heparan sulfate proteoglycan 2): (Hatching:Long-pec, immunohistochemistry) PMID:18426981
- igfbp7 (insulin like growth factor binding protein 7): (Pharyngula:Prim-5, RNA in situ) PMID:19542015
- ilk (integrin linked kinase): (Hatching:Long-pec, RNA in situ) PMID:24163130
- kank2 (KN motif and ankyrin repeat domains 2): (Pharyngula:Prim-5, RNA in situ) PMID:27292017
- kdr (kinase insert domain receptor (a type III receptor tyrosine kinase)): (Pharyngula:Prim-5, RNA in situ) PMID:28323620; (Pharyngula:Prim-5, RNA in situ) PMID:20977546; 1 more
- kdrl (kinase insert domain receptor like): (Pharyngula:Prim-5, RNA in situ) PMID:23086751; (Pharyngula:Prim-5, RNA in situ) PMID:25217645; 18 more
- klf2a (KLF transcription factor 2a): (Pharyngula:Prim-25, RNA in situ) PMID:21849483; (Pharyngula:Prim-25, RNA in situ) PMID:26506092; 2 more
- limch1a (LIM and calponin homology domains 1a): (Hatching:Long-pec, RNA in situ) PMID:24163130
- lmo2 (LIM domain only 2 (rhombotin-like 1)): (Larval:Day 4, RNA in situ) PMID:17559829
- mfap2 (microfibril associated protein 2): (Pharyngula:Prim-15, RNA in situ) PMID:16469878
- mmp17a (matrix metallopeptidase 17a): (Pharyngula:Prim-5, RNA in situ) PMID:24163130
- mmp2 (matrix metallopeptidase 2): (Pharyngula:Prim-5, RNA in situ) PMID:28416284; (Pharyngula:Prim-25, RNA in situ) PMID:28416284; 5 more
- mmp9 (matrix metallopeptidase 9): (Pharyngula:Prim-25, RNA in situ) PMID:28416284; (Pharyngula:Prim-15, RNA in situ) PMID:28416284; 3 more
- mrc1a (mannose receptor, C type 1a): (Pharyngula:Prim-5, RNA in situ) PMID:28500283; (Pharyngula:Prim-5, RNA in situ) PMID:25157918; 1 more
- mtmr8 (myotubularin related protein 8): (Pharyngula:Prim-15, RNA in situ) PMID:20815916; (Pharyngula:Prim-5, RNA in situ) PMID:20815916
- myb (MYB proto-oncogene, transcription factor): (Larval:Day 4, RNA in situ) PMID:17559829
- notch1b (notch receptor 1b): (Pharyngula:Prim-15, RNA in situ) PMID:25617435
- notch3 (notch receptor 3): (Pharyngula:Prim-5, RNA in situ) PMID:17722983; (Pharyngula:Prim-5, RNA in situ) PMID:20185799; 1 more
- nr2f1a (nuclear receptor subfamily 2, group F, member 1a): (Pharyngula:Prim-5, RNA in situ) PMID:25157918
- nrp1b (neuropilin 1b): (Pharyngula:Prim-5, RNA in situ) PMID:26483474
- pdgfba (platelet derived growth factor subunit Ba): (Segmentation:20-25 somites, RNA in situ) PMID:24163130
- pdgfra (platelet-derived growth factor receptor, alpha polypeptide): (Pharyngula:Prim-5, RNA in situ) PMID:24163130
- pfn1 (profilin 1): (Larval:Day 4, RNA in situ) PMID:30165106; (Larval:Protruding-mouth, RNA in situ) PMID:30165106; 1 more
- pja2 (praja ring finger ubiquitin ligase 2): (Pharyngula:Prim-5, RNA in situ) PMID:28966725
- plvapb (plasmalemma vesicle associated protein b): (Segmentation:20-25 somites, RNA in situ) PMID:19797767
- plxnd1 (plexin D1): (Pharyngula:Prim-5, RNA in situ) PMID:17125762
- rap1b (RAP1B, member of RAS oncogene family): (Pharyngula:Prim-5, RNA in situ) PMID:31006651
- rbm24a (RNA binding motif protein 24a): (Larval:Protruding-mouth, RNA in situ) PMID:22011202
- rbm24b (RNA binding motif protein 24b): (Larval:Protruding-mouth, RNA in situ) PMID:22011202
- rgs5a (regulator of G protein signaling 5a): (Larval:Protruding-mouth, RNA in situ) PMID:24306108
- runx1 (RUNX family transcription factor 1): (Larval:Day 4, RNA in situ) PMID:17559829; (Pharyngula:Prim-25, RNA in situ) PMID:21849483
- sec14l8 (SEC14-like lipid binding 8): (Pharyngula:Prim-5, RNA in situ) PMID:30962435
- snrkb (SNF related kinase b): (Pharyngula:Prim-5, RNA in situ) PMID:18723694
- sox18 (SRY-box transcription factor 18): (Segmentation:20-25 somites, RNA in situ) PMID:21730073; (Segmentation:26+ somites, RNA in situ) PMID:21730073
- sox7 (SRY-box transcription factor 7): (Segmentation:26+ somites, RNA in situ) PMID:21730073; (Segmentation:20-25 somites, RNA in situ) PMID:21730073
- stab2 (stabilin 2): (Pharyngula:Prim-5, RNA in situ) PMID:25157918; (Pharyngula:Prim-5, RNA in situ) PMID:28500283; 1 more
- tagln2 (transgelin 2): (Larval:Protruding-mouth, RNA in situ) PMID:24306108
- tal1 (T-cell acute lymphocytic leukemia 1): (Larval:Day 4, RNA in situ) PMID:17559829
- tbx20 (T-box transcription factor 20): (Pharyngula:Prim-15, RNA in situ) PMID:25617435; (Pharyngula:Prim-5, RNA in situ) PMID:20185799
- tcimb (transcriptional and immune response regulator b): (Hatching:Long-pec, RNA in situ) PMID:24163130
- tek (TEK tyrosine kinase, endothelial): (Pharyngula:Prim-5, RNA in situ) PMID:18377889
- tgfb1a (transforming growth factor, beta 1a): (Pharyngula:Prim-5, RNA in situ) PMID:27499523
- tgfb1b (transforming growth factor, beta 1b): (Pharyngula:Prim-5, RNA in situ) PMID:27499523
- tgfbr3 (transforming growth factor, beta receptor III): (Pharyngula:High-pec, immunohistochemistry) PMID:26174808; (Pharyngula:High-pec, RNA in situ) PMID:26174808
- tie1 (tyrosine kinase with immunoglobulin-like and EGF-like domains 1): (Pharyngula:Prim-5, RNA in situ) PMID:18377889; (Segmentation:20-25 somites, RNA in situ) PMID:11500985
- tmem33 (transmembrane protein 33): (Pharyngula:Prim-5, RNA in situ) PMID:30760708
- tspan18a (tetraspanin 18a): (Hatching:Long-pec, RNA in situ) PMID:32694189
- twist1a (twist family bHLH transcription factor 1a): (Pharyngula:Prim-5, RNA in situ) PMID:27245171; (Hatching:Long-pec, RNA in situ) PMID:27245171
- twist1b (twist family bHLH transcription factor 1b): (Hatching:Long-pec, RNA in situ) PMID:27245171; (Pharyngula:Prim-5, RNA in situ) PMID:27245171
- twist2 (twist2): (Pharyngula:Prim-5, RNA in situ) PMID:27245171; (Hatching:Long-pec, RNA in situ) PMID:27245171
- vegfaa (vascular endothelial growth factor Aa): (Hatching:Long-pec, RNA in situ) PMID:26483474; (Pharyngula:Prim-5, RNA in situ) PMID:28007601; 4 more

Structure: trunk vasculature
Is an interconnected tubular multi-tissue structure that contains fluid that is actively transported around trunk.
Identifier: ZFA:0005024
Parent terms: is a anatomical entity; is a vasculature; part of trunk
Child terms with annotated genes: dorsal aorta (285); common cardinal vein (50); posterior cardinal vein (160); intersegmental vessel (131); dorsal longitudinal anastomotic vessel (20); parachordal vessel (1); subintestinal vein (7); hepatic sinusoid (6)
